# mRNA processing (GO:0006397)

Organism: Drosophila melanogaster
Source: FlyEnrichr library GO Biological Process GeneRIF Predicted zscore
Set type: genes predicted for the term from their co-expression with genes already linked to it

Genes (36):
asl, asun, Bub3, BubR1, Caf1-55, Cap-D2, Cep135, Chro, CoRest, cos, egg, FLASH, fu, gammaTub23C, gro, HDAC1, Hel25E, hpo, hyx, Incenp, Ino80, Lam, pea, pnut, polo,
Prp19, Prp40, pzg, rept, smo, sti, tgo, thoc5, Uba2, wls, XNP
